17804718-HumanGeneList
Homo sapiens, Harmonizome dataset GeneSigDB Published Gene Signatures

Study: PMID:17804718
Link: http://genesigdb.org/genesigdb/signaturedetail.jsp?signatureId=17804718-HumanGeneList
Set type: PubMedID
Association: gene-PubMedID associations by PubMedID of publication reporting gene signature
Measurement: association by data aggregation

Genes (60):
ACADSB, ALDH2, AURKB, BIRC5, CASP2, CCNA2, CDK1, CENPA, CENPE, CHEK1, CKS1B, CKS2, DBF4, DHFR, DTL, ECT2, ELOVL1, EZH2, GMNN, HELLS, HMMR, KIF11, KIF20A, KIF22, KIF23,
KIF4A, KPNA2, KPNA4, LSM2, MAD2L1, MAP1B, MCM10, MCM2, MCM3, MCM5, MCM6, MELK, MKI67, MSH6, NEK2, NUSAP1, PAICS, PCLAF, PCNA, PLK4, POLE, POLE2, PRIM1, RAD21, RBL1,
SHCBP1, SLBP, SLC16A4, SPAG5, TACC3, TK1, TNXB, TOP2A, TPX2, UQCRFS1
